FKBP9
Homo sapiens, miEAA, miRTarBase mature

microRNAs (34):
- hsa-miR-5589-5p
- hsa-miR-3613-3p
- hsa-miR-552-5p
- hsa-miR-891b
- hsa-miR-455-5p
- hsa-miR-4666a-5p
- hsa-miR-6809-3p
- hsa-miR-6885-3p
- hsa-miR-548av-3p
- hsa-miR-363-3p
- hsa-miR-92b-3p
- hsa-miR-324-3p
- hsa-miR-32-5p
- hsa-miR-1227-3p
- hsa-miR-25-3p
- hsa-miR-3692-5p
- hsa-miR-92a-3p
- hsa-miR-767-5p
- hsa-miR-367-3p
- hsa-miR-500a-3p
- hsa-miR-150-5p
- hsa-miR-3120-3p
- hsa-miR-1284
- hsa-miR-4684-5p
- hsa-miR-6833-3p
- hsa-miR-4282
- hsa-miR-302c-5p
- hsa-miR-548p
- hsa-miR-3140-3p
- hsa-miR-26b-5p
- hsa-miR-4768-5p
- hsa-miR-186-3p
- hsa-miR-8485
- hsa-miR-6787-3p
